Organism: Danio rerio
Source: FishEnrichr library GO Biological Process 2018
Set type: genes annotated to a Gene Ontology biological process

Genes (53):
bcl11ba, cdk12, cdk13, ctnnb1, ctnnb2, dhx9, ebf3a, ebf3b, egr1, elof1, ghrh, gper1, gtf2a2, irak4, junba, junbb, klf17, klf2a, klf2b, LOC100538333, mysm1, nfixa, nfixb, nr1d1, nr1d4a,
nr1d4b, onecut3a, phf10, phf19, pparg, ppargc1a, prox1a, prox3, ptf1a, rargb, rfxap, rxrab, rxrga, si:ch73-299h12, sirt2, sox10, sox18, ss18l2, taf4, taf4b, tbx5a, tcf12, tcf3a, tcf3b, trip4,
zgc:123305, znf516, znf692

Set: rarga
